# GOBP_GLYCOSPHINGOLIPID_BIOSYNTHETIC_PROCESS

Organism: Mus musculus
Source: MSigDB 2026.2.Mm, GO biological process

glycosphingolipid biosynthetic process

Members (41):
A3galt2, A4galt, B3galt1, B3galt2, B3galt4, B4galnt1, B4galt3, B4galt4, B4galt5, B4galt6, Cers2, Degs1, Degs1l, Fa2h, Fut4, Fut9, Gal3st1, Gltp, Gm6993, Kdsr, Plekha8, Sgms1, Sptlc1, Sptlc2, Sptssa,
St3gal1, St3gal2, St3gal3, St6galnac1, St6galnac3, St6galnac4, St6galnac5, St6galnac6, St8sia2, St8sia3, St8sia4, St8sia5, St8sia6, Tm9sf2, Ugcg, Ugt8a

Exact source: GO:0006688
